Gene list: Audiometry, Pure-Tone
Species: Homo sapiens
Database: Enrichr library PhenGenI Association 2021
Set type: genes mapped to variants associated with a trait
Resource: https://www.ncbi.nlm.nih.gov/gap/phegeni

Genes (42):
- CDH12 (cadherin 12)
- CISTR (chondrogenesis-associated transcript)
- CNTNAP5 (contactin associated protein family member 5)
- DMD (dystrophin)
- DPYD (dihydropyrimidine dehydrogenase)
- DPYSL3 (dihydropyrimidinase like 3)
- ETV1 (ETS variant transcription factor 1)
- FAT3 (FAT atypical cadherin 3)
- GALNT17 (polypeptide N-acetylgalactosaminyltransferase 17)
- HAS2 (hyaluronan synthase 2)
- HIP1 (huntingtin interacting protein 1)
- HOXC13-AS (HOXC13 antisense RNA)
- LEPR (leptin receptor)
- LINC03147 (long independently transcribed non-coding RNA 3147)
- LOC102546294
- LOC642484
- LSM3P4 (LSM3 pseudogene 4)
- MGC12916 (uncharacterized protein MGC12916)
- MIR99AHG (mir-99a-let-7c cluster host gene)
- MRPS35P1 (mitochondrial ribosomal protein S35 pseudogene 1)
- MRPS36P1 (mitochondrial ribosomal protein S36 pseudogene 1)
- NALF1 (NALCN channel auxiliary factor 1)
- NRXN3 (neurexin 3)
- NUDT12 (nudix hydrolase 12)
- PAK1 (p21 (RAC1) activated kinase 1)
- PDE4B (phosphodiesterase 4B)
- PRKCB (protein kinase C beta)
- PTBP2 (polypyrimidine tract binding protein 2)
- PTPRO (protein tyrosine phosphatase receptor type O)
- RAB9BP1 (RAB9B, member RAS oncogene family pseudogene 1)
- RPL23AP59 (ribosomal protein L23a pseudogene 59)
- RPL35AP19 (ribosomal protein L35a pseudogene 19)
- RPL37P3 (ribosomal protein L37 pseudogene 3)
- RPS18P12 (ribosomal protein S18 pseudogene 12)
- SLC24A4 (solute carrier family 24 member 4)
- SMIM21 (small integral membrane protein 21)
- TRPC4 (transient receptor potential cation channel subfamily C member 4)
- TSN (translin)
- TXNL1 (thioredoxin like 1)
- USP38 (ubiquitin specific peptidase 38)
- YWHAZP5 (tyrosine 3-monooxygenase/tryptophan 5-monooxygenase activation protein zeta pseudogene 5)
- ZNF516 (zinc finger protein 516)
